Gene list: VPS30
Species: Saccharomyces cerevisiae
Database: YeastEnrichr library PPI Hubs BioGRID 2018
Set type: interaction partners of the named gene

Genes (70):
SFT2, SNF7, RAD53, VPS21, ATG38, CCR4, DID4, YIF1, EMP24, SEC17, FKS1, AKR1, TLG1, PUF3, SEC22, VTI1, SED5, DID2, SSO1, VPS17, SSB2, ERP1, SAR1, YIP1, ERV41,
SVP26, EMP47, PEP12, SEC21, VPS34, SYS1, NEL1, GVP36, VPS33, CRM1, SEC23, YCK3, STV1, YPT31, PEP1, SFT1, YOP1, PEP3, BET1, YCK1, SEC4, TVP38, PEP5, VPS15, YPT1,
YPT7, VPS1, COY1, SEC18, NEO1, ERV25, CDC48, PIL1, SLY1, SSP120, BOS1, ATG14, GOS1, YIP3, VTH1, PRM8, ERV46, VPS38, PMR1, DHH1
